# LRP10

Organism: Homo sapiens
Source: miEAA, miRTarBase mature

microRNAs (64):
- hsa-miR-1976
- hsa-miR-6880-5p
- hsa-miR-6782-3p
- hsa-miR-5571-5p
- hsa-miR-29b-3p
- hsa-miR-516a-5p
- hsa-miR-4634
- hsa-miR-1252-5p
- hsa-miR-6778-3p
- hsa-miR-6825-5p
- hsa-miR-6877-3p
- hsa-miR-500b-3p
- hsa-miR-6727-3p
- hsa-miR-4279
- hsa-miR-548b-3p
- hsa-miR-664b-3p
- hsa-miR-5586-3p
- hsa-miR-4511
- hsa-miR-3152-5p
- hsa-miR-3929
- hsa-miR-4485-5p
- hsa-miR-6836-3p
- hsa-miR-5003-3p
- hsa-miR-1247-3p
- hsa-miR-4695-3p
- hsa-miR-6797-5p
- hsa-miR-6829-3p
- hsa-miR-211-3p
- hsa-miR-4533
- hsa-miR-6515-5p
- hsa-miR-485-5p
- hsa-miR-4722-3p
- hsa-miR-335-5p
- hsa-miR-4772-3p
- hsa-miR-498-5p
- hsa-miR-9500
- hsa-miR-6747-3p
- hsa-miR-6890-3p
- hsa-miR-6819-3p
- hsa-miR-215-3p
- hsa-miR-5196-5p
- hsa-miR-6736-3p
- hsa-miR-4478
- hsa-miR-6773-3p
- hsa-miR-1281
- hsa-miR-6884-5p
- hsa-miR-4685-5p
- hsa-miR-6879-3p
- hsa-miR-7113-5p
- hsa-miR-7847-3p
- hsa-miR-1249-5p
- hsa-miR-6837-5p
- hsa-miR-8071
- hsa-miR-4774-3p
- hsa-miR-4795-5p
- hsa-miR-7845-5p
- hsa-miR-4747-5p
- hsa-miR-3165
- hsa-miR-1304-3p
- hsa-miR-124-3p
- hsa-miR-3121-5p
- hsa-miR-6791-3p
- hsa-miR-222-3p
- hsa-miR-6787-3p
